hereditary nonpolyposis colorectal cancer type 4
Homo sapiens, Rat Genome Database disease ontology annotations

A Lynch syndrome that has material basis in heterozygous mutation in the PMS2 gene on chromosome 7p22.

Identifier: DOID:0070275
Synonyms: HNPCC4; LYNCH4; Lynch syndrome 4
Parent terms: is a Lynch syndrome
Evidence codes: EXP inferred from experiment; IAGP association of genotype and phenotype

Genes annotated directly (3):
- PMS1 (PMS1 homolog 1, mismatch repair system component): IAGP from ClinVar PMID:25741868
- PMS2 (PMS1 homolog 2, mismatch repair system component): EXP from CTD; IAGP from ClinVar; IAGP from OMIM; 47 more
- RB1 (RB transcriptional corepressor 1): IAGP from ClinVar; IAGP from ClinVar PMID:12541220
